Organism: Mus musculus
Source: miEAA, NPInter mature

microRNAs (6):
mmu-miR-1192, mmu-miR-194-5p, mmu-miR-202-5p, mmu-miR-219a-5p, mmu-miR-495-3p, mmu-miR-708-5p

microRNA set: NONMMUG016432
